Organism: Homo sapiens
Source: DSigDB
Evidence: text mining of abstracts

Genes named with it (9):
- ATP8A2 (ATPase phospholipid transporting 8A2): PMID 21927003, 24556140, 21315360, 22243413, 23394555, 21811589
- DDR2 (discoidin domain receptor tyrosine kinase 2): PMID 22677043, 20860090, 23209436, 24968719, 21491084
- DTYMK (deoxythymidylate kinase): PMID 20697760, 23314046, 21904055, 20353400, 24556140, 20860090
- DUT (deoxyuridine triphosphatase): PMID 22655049, 24311572, 21733847, 23341616, 21576478, 19879316
- HFM1 (helicase for meiosis 1): PMID 24630993, 21927003, 21840995, 21515672, 20071563, 21811589
- MTG1 (mitochondrial ribosome associated GTPase 1): PMID 21481433, 21315360, 24828500, 20497505, 21811589, 21778232
- TAF8 (TATA-box binding protein associated factor 8): PMID 24719384, 24694247, 21887745, 24020356, 20227504, 24966350
- TK2 (thymidine kinase 2): PMID 20544518, 24561807, 20544521, 20544521, 23288848, 21491329
- TYMS (thymidylate synthetase): PMID 21698180, 22867891, 20860090, 22086658, 21491084, 22484375

Compound: dTTP
